# RNA polymerase III general transcription initiation factor activity

Organism: Nakaseomyces glabratus CBS 138
Source: Gene Ontology annotations
Aspect: molecular function
Evidence codes: IEA electronic annotation

A general transcription initiation factor activity that contributes to transcription start site selection and transcription initiation of genes transcribed by RNA polymerase III. Factors required for RNA polymerase III transcription initiation include TFIIIA, TFIIIB and TFIIIC. RNA polymerase III transcribes genes encoding short RNAs, including tRNAs, 5S rRNA, U6 snRNA, the short ncRNA component of RNases P, the mitochondrial RNA processing (MRP) RNA, the signal recognition particle SRP RNA, and in higher eukaryotes a number of micro and other small RNAs, though there is some variability across species as to whether a given small noncoding RNA is transcribed by RNA polymerase II or RNA polymerase III.

Genes annotated directly: enables, IEA (6):
CAGL0A03630g, CAGL0G01584g, CAGL0F08151g, CAGL0A02695g, CAGL0G10021g, CAGL0J09878g

Identifier: GO:0000995
Synonyms: RNA polymerase III general initiation factor activity
Parent terms: is a general transcription initiation factor activity
